PLSCR4 (Homo sapiens): relations recorded in curated interaction databases

PLSCR4 interacts with ABHD17A (BioGRID) [PMID 21516116]; ADAMTSL4 (IntAct/BioGRID) [PMID 32296183]; ALG13 (IntAct/BioGRID) [PMID 28514442]; APLN (BioGRID) [PMID 21516116]; ATP23 (IntAct/BioGRID) [PMID 32296183]; C1orf94 (IntAct) [PMID 31515488]; CES1 (IntAct/BioGRID) [PMID 32296183]; CFAP68 (IntAct/BioGRID) [PMID 32296183]; CLPP (IntAct/BioGRID) [PMID 32296183]; CRCT1 (IntAct/BioGRID) [PMID 32296183]; DAZAP2 (IntAct/BioGRID) [PMID 32296183]; DDIT4L (IntAct/BioGRID) [PMID 32296183]; DPH1 (BioGRID) [PMID 26186194, 33961781]; EFEMP2 (IntAct/BioGRID/HPRD) [PMID 16189514]; FBLN1 (IntAct/BioGRID) [PMID 26186194, 28514442, 33961781]; FCHO1 (IntAct/BioGRID) [PMID 32296183]; GATA1 (IntAct/BioGRID) [PMID 32296183]; HDHD3 (IntAct/BioGRID) [PMID 32296183]; HOXA1 (IntAct/BioGRID) [PMID 32296183]; HP (BioGRID) [PMID 33961781]; HRAS (BioGRID) [PMID 30639242]; IGHG2 (IntAct) [PMID 28514442]; INTS11 (IntAct/BioGRID) [PMID 32296183]; ITGB4 (IntAct/BioGRID) [PMID 32296183]; KLHL38 (IntAct/BioGRID) [PMID 32296183].
PLSCR4 interacts with KPRP (IntAct/BioGRID) [PMID 32296183]; KRT82 (IntAct/BioGRID) [PMID 32296183]; KRTAP1-5 (IntAct/BioGRID) [PMID 32296183]; KRTAP10-8 (IntAct/BioGRID) [PMID 32296183]; KRTAP19-1 (IntAct/BioGRID) [PMID 32296183]; KRTAP19-5 (IntAct/BioGRID) [PMID 32296183]; KRTAP19-6 (IntAct/BioGRID) [PMID 32296183]; KRTAP19-7 (IntAct/BioGRID) [PMID 32296183]; KRTAP21-2 (IntAct/BioGRID) [PMID 32296183]; KRTAP3-1 (IntAct/BioGRID) [PMID 32296183]; KRTAP3-3 (IntAct/BioGRID) [PMID 32296183]; KRTAP4-12 (IntAct/BioGRID/HPRD) [PMID 16189514]; KRTAP4-2 (IntAct/BioGRID) [PMID 32296183]; KRTAP6-1 (IntAct/BioGRID) [PMID 32296183]; KRTAP6-2 (IntAct/BioGRID) [PMID 32296183]; KRTAP6-3 (BioGRID) [PMID 32296183]; KRTAP8-1 (IntAct/BioGRID) [PMID 32296183]; LCE1A (IntAct/BioGRID) [PMID 32296183]; LCE1C (IntAct/BioGRID) [PMID 32296183]; LCE2B (IntAct/BioGRID) [PMID 32296183]; LCE5A (IntAct/BioGRID) [PMID 32296183]; LCN1 (BioGRID) [PMID 33961781]; LPXN (IntAct/BioGRID) [PMID 21516116]; MRGBP (IntAct) [PMID 16230350]; MTUS2 (IntAct/BioGRID) [PMID 21516116, 25416956, 31515488].
PLSCR4 interacts with NID2 (BioGRID) [PMID 32296183]; NOTCH2NLA (IntAct/BioGRID) [PMID 25416956, 31515488]; OXER1 (IntAct/BioGRID) [PMID 32296183]; PCSK5 (IntAct/BioGRID) [PMID 32296183]; PDCD6 (IntAct) [PMID 18256029]; PLSCR1 (IntAct/BioGRID/HPRD) [PMID 16189514, 31515488]; PPP2R5B (BioGRID) [PMID 26186194, 28514442]; RAMAC (IntAct/BioGRID) [PMID 32296183]; RBP3 (IntAct/BioGRID) [PMID 32296183]; RBPMS (IntAct/BioGRID) [PMID 32296183]; RPS27A (IntAct/BioGRID) [PMID 32296183]; RUVBL1 (IntAct) [PMID 16230350]; RUVBL2 (IntAct) [PMID 16230350]; SLC15A2 (IntAct/BioGRID) [PMID 32296183]; SSC4D (BioGRID) [PMID 32296183]; TBC1D15 (BioGRID) [PMID 33961781]; TEKT5 (IntAct/BioGRID) [PMID 32296183]; TENM4 (IntAct/BioGRID) [PMID 32296183]; TLE1 (BioGRID) [PMID 26186194]; TRIM42 (IntAct/BioGRID) [PMID 32296183]; TRIP13 (IntAct/BioGRID/HPRD) [PMID 16189514, 32296183]; TSPAN4 (IntAct/BioGRID) [PMID 32296183]; UBA52 (IntAct/BioGRID) [PMID 32296183]; UBB (IntAct/BioGRID) [PMID 32296183]; UBC (IntAct/BioGRID) [PMID 32296183].
PLSCR4 interacts with YOD1 (IntAct) [PMID 32296183]; YPEL3 (BioGRID) [PMID 32296183]; ZDHHC13 (BioGRID) [PMID 33961781]; ZDHHC17 (IntAct/BioGRID) [PMID 26186194, 28514442, 33961781]; ZNF34 (BioGRID) [PMID 32296183].